# ZNF251 (zinc finger protein 251)

Organism: Homo sapiens
Source: ChEA3 tissue library, breast
Content: genes co-expressed with the factor in samples of this tissue

Co-expressed genes (300):
ZNF337, CCNL2, CDK5RAP3, AHSA2P, GABBR1, AGAP6, PCGF3, THBS3, ZFTRAF1, STK36, CFAP44, CLK2, RBM6, NPIPA1, CSAD, TTLL3, ZMAT1, IFT140, GIGYF1, KIFC2, FAM156B, NRBP2, PCED1A, POLI, DMTF1,
PARP6, ANKRD10, ZNF83, ZNF862, ZNF700, RGL2, ZNF692, ATP8A2P1, TIA1, TMEM198B, PILRB, CH17-5A7.1, IKBKB, CHKB, MTERF2, CPT1B, YJU2B, AP1G2, APBB3, YPEL3, ZNF266, DCAF8, HERC2P2, TAFAZZIN, TRAF5,
AMY2B, CHKB-CPT1B, EVL, AGAP4, KHDC4, CLK1, SLC35E2B, AC138969.4, ECHDC2, CPSF1, ZNF767P, AC093838.4, TARBP1, AKAP8L, NPIPB5, SRSF11, DMAP1, INTS3, SGSM2, DTX3, NPIPB3, PPP1R16A, ANKZF1, PTOV1, MLPH,
PCMTD2, FAAH, RCOR3, RP4-800G7.2, RBM39, CDRT4, ARHGAP39, TSPOAP1, RP11-1212A22.4, PAN2, GLI4, OGA, KAT2A, PNISR, GSDMD, PPOX, RBM5, PHKA2, RHPN1, AGAP9, P4HTM, ACAD11, ZNF133, WASH3P, WDR27,
POGZ, ZNF117, SUGP2, NFATC4, MROH1, ZNF577, ZNF84, MBD6, MAGED2, AF011889.5, CLASRP, CIRBP, LZTR1, MSANTD2, CCDC191, SULT1A3, PABPC1L, CCDC14, CCDC159, IP6K2, NPIPA7, HSF4, SLC25A29, D2HGDH, HDAC6,
ARHGAP33, DPH7, ZNF875, SHARPIN, TPCN1, RHBDF1, AGAP5, RP11-231C14.4, ZNF160, ADCK5, NOXA1, PAXBP1, LUC7L3, MYB, METTL3, NME3, MSH5-SAPCD1, NKTR, MZF1, SLC25A28, PARP10, SYCP2, SIGIRR, DDX17, IFT122,
PLXNB1, LUC7L, OGT, PHF11, KANSL3, RP11-419C5.2, CCDC57, FAM193B, ARHGAP8, MAN2C1, NEIL1, ACIN1, PLA2G4B, SNRNP70, SPPL2B, IFT172, MAPK15, CFAP91, MAST2, TSC1, MAPK8IP3, IDUA, GOLGA8A, AKAP17A, TNFRSF14,
GTF2IRD2B, WASH2P, BICDL2, CISH, ZNF783, TRIM45, GSTM2, CYBC1, UCKL1, MUM1, LMF1, PAQR6, NBEAL2, ENOSF1, WDR90, RHOT2, MYO15B, ERMARD, PPP6R2, VASH1, TNK2, TTC3, MCM3AP, SAPCD1, MCF2L,
IQCK, WASH7P, RP3-395C13.1, HPN, RP11-949J7.8, ZSCAN18, GOLGA2P5, CERS4, HEXD, CORO6, B4GALNT4, CCDC74A, WASHC1, LENG8, MTMR9LP, SS18L1, WDR6, C2CD5, TTC14, CUL9, AP000347.4, PTP4A3, ZMIZ2, ACADVL, RAB11FIP3,
IRF3, CCNT2, REV1, AGER, ZBTB48, OFD1, ZNF514, CCDC74B, DMPK, PRPF39, TCIRG1, CCS, TUBGCP6, C1orf159, ICA1, RSRP1, RTEL1-TNFRSF6B, E4F1, CPNE7, TMC4, RFNG, SF3B1, ENGASE, WBP1, TYK2,
FHIP2B, WASH6P, PRKRIP1, MYL5, TBX3, SREK1, LDLRAD4, ARHGEF7, NPIPP1, LINC03124, SRRM2, TRMT2A, CENPT, NINL, NPEPL1, POLM, TTC31, SFSWAP, INPPL1, ARHGEF25, SPATA20, SLC25A36, ARGLU1, POFUT2, ATG4B,
DENND6B, MIB2, CRACR2B, TMEM63A, CDK3, ACAP3, HOOK2, TEPSIN, MAU2, CNKSR1, ANKRD13D, KDM4B, LRRC37A3, NISCH, TMEM175, RTEL1, ZNF682, STAT2, MAP1LC3A, NAIP, MICAL1, ROGDI, MATCAP1, INO80E, ZNF76
